organelle fusion
Bos taurus, Gene Ontology annotations

The creation of a single organelle from two or more organelles.

Identifier: GO:0048284
Parent terms: is a organelle organization
Child terms with annotated genes: mitochondrial fusion (13); organelle membrane fusion (62); vacuole fusion (2); lipid droplet fusion (5)
Aspect: biological process
Evidence codes: IBA biological aspect of ancestor

Genes annotated directly (1):
- VPS11 (VPS11 core subunit of CORVET and HOPS complexes): involved in, IBA

Further genes annotated to more specific terms (80):
- RUFY1 (RUN and FYVE domain containing 1)
- SNAP25 (synaptosome associated protein 25)
- VPS16 (VPS16 core subunit of CORVET and HOPS complexes)
- CIDEA (cell death inducing DFFA like effector a)
- RAB34 (RAB34, member RAS oncogene family)
- VAMP1 (vesicle associated membrane protein 1)
- MIMS1 (mitochondrial inner membrane scaffold 1)
- RUFY4 (RUN and FYVE domain containing 4)
- VAMP3 (vesicle associated membrane protein 3)
- VAMP4 (vesicle associated membrane protein 4)
- CAV2 (caveolin 2)
- BAX (BCL2 associated X, apoptosis regulator)
- ATL3 (atlastin GTPase 3)
- STOML2 (stomatin like 2)
- STX11 (syntaxin 11)
- GDAP1 (ganglioside induced differentiation associated protein 1)
- VAMP2 (vesicle associated membrane protein 2)
- DYSF (dysferlin)
- VPS33A (VPS33A core subunit of CORVET and HOPS complexes)
- LDAH (lipid droplet associated hydrolase)
- PIP4K2B (phosphatidylinositol-5-phosphate 4-kinase type 2 beta)
- STXBP2 (syntaxin binding protein 2)
- VPS41 (VPS41 subunit of HOPS complex)
- TGFBRAP1 (transforming growth factor beta receptor associated protein 1)
- BCL2A1 (BCL2 related protein A1)
- VAMP7 (vesicle associated membrane protein 7)
- VPS4A (vacuolar protein sorting 4 homolog A)
- THG1L (tRNA-histidine guanylyltransferase 1 like)
- RAB4B (RAB4B, member RAS oncogene family)
- ARL8B (ADP ribosylation factor like GTPase 8B)
- STX3 (syntaxin 3)
- PNPLA2 (patatin like phospholipase domain containing 2)
- STX8 (syntaxin 8)
- CIDEB (cell death inducing DFFA like effector b)
- ATL1 (atlastin GTPase 1)
- TMEM175 (transmembrane protein 175)
- STX4 (syntaxin 4)
- MYH10 (myosin heavy chain 10)
- EPG5 (ectopic P-granules 5 autophagy tethering factor)
- RUBCNL (rubicon like autophagy enhancer)
- SNAP29 (synaptosome associated protein 29)
- GOSR2 (golgi SNAP receptor complex member 2)
- RAB2A (RAB2A, member RAS oncogene family)
- VAMP8 (vesicle associated membrane protein 8)
- PIP4K2A (phosphatidylinositol-5-phosphate 4-kinase type 2 alpha)
- STX1B (syntaxin 1B)
- USO1 (USO1 vesicle transport factor)
- PLD6 (phospholipase D family member 6)
- MFN2 (mitofusin 2)
- EEA1 (early endosome antigen 1)
- MIGA2 (mitoguardin 2)
- SNCA (synuclein alpha)
- STX5 (syntaxin 5)
- VTI1B (vesicle transport through interaction with t-SNAREs 1B)
- MIGA1 (mitoguardin 1)
- VPS8 (VPS8 subunit of CORVET complex)
- YIPF7 (Yip1 domain family member 7)
- RCC1L (RCC1 like)
- RAB39A (RAB39A, member RAS oncogene family)
- ATP13A2 (ATPase cation transporting 13A2)
- SNAP47 (synaptosome associated protein 47)
- GOSR1 (golgi SNAP receptor complex member 1)
- STX7 (syntaxin 7)
- PIKFYVE (phosphoinositide kinase, FYVE-type zinc finger containing)
- RAB7B (RAB7B, member RAS oncogene family)
- CHMP3 (charged multivesicular body protein 3)
- NKD2 (NKD inhibitor of WNT signaling pathway 2)
- SIRT3 (sirtuin 3)
- STX17 (syntaxin 17)
- STX1A (syntaxin 1A)
- CIDEC (cell death inducing DFFA like effector c)
- STX19 (syntaxin 19)
- CLTRN (collectrin, amino acid transport regulator)
- RAB7A (RAB7A, member RAS oncogene family)
- YKT6 (YKT6 v-SNARE homolog)
- YIPF5 (Yip1 domain family member 5)
- TLK1 (tousled like kinase 1)
- MFN1 (mitofusin 1)
- CLN3 (CLN3 lysosomal/endosomal transmembrane protein, battenin)
- RAB20 (RAB20, member RAS oncogene family)
